Organism: Homo sapiens
Source: DisGeNET, all sources
Class: Disease or Syndrome

Score 0.3 or more (11):
HLA-B ERAP1 ANTXR2 IL23R CARD9 ANO6 IL12B RUNX3 TBKBP1 PTGER4 IL1R2

Score 0.1 to 0.3 (182):
IL10, MEFV, TLR4, TNFRSF1A, ERAP2, STAT3, HLA-A, NOD2, PTPN22, MICA, NFKB1, CD6, IL2RA, TNFAIP3, IL18R1, TNFSF15, ATG5, TNIP1, KIF21B, AHR, CD40, ETS1, IL1R1, LTBR, NFATC1,
NOS2, NOTCH1, TYK2, NPEPPS, CDKAL1, ATG16L1, IRGM, ACTA2, ADCY3, ADCY7, PRDM1, MYRF, TMEM258, CAST, CREM, CRP, DAG1, DAP, DNMT3A, ERN1, FCGR2A, FLNB, NR5A2, FUT2, GBA1LP,
GCKR, GEM, GNA12, GPR35, HLA-C, HLA-DRB1, IFNGR2, IL1A, IL1B, IL6R, IL17A, ITGAL, KIR3DL1, KIR3DS1, SMAD3, MMP3, MST1, PLAU, PRKCB, PRKCQ, PTPN2, RDX, RPS6KB1, ATXN2, STK11,
SUOX, TNF, UBE2L3, GATD3, H2BC6, USO1, TNFRSF14, TNFRSF6B, KSR1, ASAP2, BSN, SKAP2, USP8, FIBP, OSMR, SETD1A, KEAP1, SH2B3, SLC17A2, GLYAT, HCG9, NXF1, CD226, TRIM31, CEP43,
CDC37, PKIG, SP140, ATXN2L, PARK7, FNDC3A, ZNF365, SBNO2, DKK1, FNBP1, ADGRL2, CLEC16A, SLC9A8, CRB1, SEC14L2, GPSM1, IL37, UQCR10, IL19, DELEC1, SOST, IGF2-AS, IL23A, HDAC7, UBASH3A,
SIRAL2, PPP2R3C, BANK1, RIC8B, HHAT, INAVA, MRAP, ZMIZ1, BACH2, THADA, GAL3ST2, IFIH1, ANKRD55, CPEB4, NDFIP1, TSPAN14, NKD1, ANKRD30A, RMI2, NXPE1, LRRK2, NRAD1, ZPBP2, RAVER1, ZNF831,
RBM45, LINC01620, PUS10, CMC1, DENND1B, SLC39A11, HIPK1, CCDC162P, JAZF1, IL27, FAM177A1, LURAP1L, C17orf67, H2AC9P, LINC02213, C1orf141, REL-DT, TEX41, CARINH, LINC00598, INS-IGF2, SPMIP7, RTEL1-TNFRSF6B, IFNG-AS1, LINC01934,
LINC01250, LINC00824, LINC01147, LINC01149, LINC00993, LINC02863, CCR5AS

Score below 0.1, mostly text-mined (517):
IL1RN, IL6, PDCD1, CPQ, CTLA4, ESR1, IFNG, KIR3DL2, MIR146A, TNFRSF11B, PSMB9, VEGFA, ANKH, BMP2, HLA-DPB1, LEP, ALPL, CTNNB1, CYP2D6, JAK2, KIR2DS1, TAP1, TRBV20OR9-2, BAS, TNFSF11,
IL22, RUNX2, HP, HSPD1, IL2, IL2RB, IL4, TAP2, TGFB1, TNFRSF1B, MIRLET7I, MIR29A, CD14, CD28, ACE, DMD, FCGR3A, FCGR3B, HLA-DPA1, HLA-DQA1, HSPA1L, IFNA1, IFNA13, MBL2, MT-CO2,
SERPINA1, PTGS2, SNAPC4, VDR, VIP, BEST1, CDR3, SOCS1, ADIPOQ, EBI3, FOXP3, HSPA14, KIR2DL5A, HAVCR2, NLRP3, MIR130A, KIR2DL5B, MTCO2P12, NAT1, ALPP, ANK1, AR, ATHS, BTF3P11, CA1,
FLVCR2, CD38, CCR7, MAPK14, CSF2, DNMT1, EP300, FCGR2B, GATA3, GC, HLA-DQB1, HLA-E, HMGB1, IL7R, IL12RB2, JAK1, KIR2DS5, LGALS3, LRP5, MIF, MMP2, PON1, MAPK1, PTX3, KDM5A,
RELA, RPL17, SAA1, CCL2, SLPI, SPP1, STAT4, SYT1, TAPBP, TLR3, IL32, NOG, PDLIM7, SEMA3A, CCL27, PSIP1, PADI4, ATRNL1, PDLIM3, TBX21, GDE1, TUG1, NAT10, RETN, GORASP1,
WNK1, ASRGL1, FCRL4, IL38, IL33, ORMDL3, PPARGC1B, JMY, IFNL1, MIR155, MIR21, MIR214, MIR221, MIR451A, NAT2, ACR, ADA, ALB, ANXA6, AQP1, BMAL1, ARSA, ASIP, ASPA, BCL2A1,
BGLAP, CXCR5, BMP6, BMP7, BMPR1A, C3, CASP9, CAT, RUNX1, CD19, MS4A1, CD40LG, CD59, CD68, CD69, CD74, CDKN2A, CDKN2D, CEBPB, CELP, CISH, CRK, HAPLN1, CSF1, CSN3,
CUX1, CYP1A1, CYP1B1, CYP2C9, CYP3A5, CYP24A1, CYP26A1, DBP, DEFB4A, DLAT, DMP1, DNASE1L3, DPEP1, ATN1, DSPP, DUSP4, DVL2, E2F2, EGFR, EIF4G2, EPHB2, ERG, MECOM, F9, FBN1,
FGD1, VEGFD, FOXO1, FOS, GFER, GJA1, GRN, NR3C1, GSK3B, GSTM1, GSTP1, GSTT1, HCLS1, CFH, CFHR2, HGF, HIF1A, HLA-DMA, HLA-DMB, HLA-DOA, HLA-DOB, HLA-DQB2, HSPA1A, HSPA1B, HSPA2,
HSPA4, HSPA5, HSPB1, HSP90AA1, HTR1E, TNC, IRF8, IFIT3, IGF1, IGF1R, IGFBP3, IL2RG, IL7, CXCL8, IL9, IL10RA, IL13, IL15RA, IRAK1, IRF4, IRS1, ISG20, ITGA1, ITGAE, ITGAM,
ITGB1, JAK3, KDR, KIR2DL1, KIR2DS4, KRT7, LAIR2, RPSA, LBP, LIF, LRP6, LSS, LTA, SMAD4, MCAM, MMP8, MMP9, MPP1, MSX2, MTHFR, MYD88, NDUFS4, NELL1, NFKBIA, NOS3,
CNOT3, NT5E, SIX6, P4HB, PAM, PAPPA, ENPP1, PFDN5, PGF, ABCB1, PIK3CA, PIK3CB, PIK3CD, PIK3CG, POU2F1, PPM1A, PPP1R1A, MAPK7, MAPK9, PROC, PSMB8, PSMD2, PSMD7, PSMD12, PTEN,
PTGIS, PTH, RARB, REG1A, REN, RHEB, RRBP1, S100A8, SAT1, SCNN1A, CCL3L1, CCL11, CXCL5, SELP, SGSH, SMS, SNCA, FSCN1, SOAT1, SOD2, SPARC, SPINK1, SSRP1, STAT5A, STAT5B,
STAT6, SULT1E1, STIM1, MAP3K7, TAL1, TAT, TBCA, TCF3, TRA, TRB, TGFA, TIMP1, TIMP3, TLR1, TLR2, TLR5, TRAF5, UGT2B17, VCP, VEGFC, VIM, VIPR1, ZNF154, CXCR4, ST8SIA4,
AIMP2, USP9X, GPR65, PIK3R3, KHSRP, PSMG1, TP63, BECN1, TNFSF14, TNFSF10, RGS11, TNFRSF11A, TNFRSF10B, TNFRSF10A, CREG1, HDAC3, SQSTM1, SOCS3, SPAG9, MYOM2, ARHGEF2, MSC, CD163, GRAP2, NCR2,
GDF15, EEF1E1, TRAF4, USP34, SPOCK2, SPATA2, GINS1, TESPA1, EDIL3, UST, RABEPK, LANCL1, CFDP1, AHSA1, POSTN, CCR9, LILRB1, EBNA1BP2, LILRA3, POLG2, NLRP1, CARD8, NINL, SIRT1, PSD4,
IL17RA, RNF19A, TSKU, POLDIP2, LRIT1, PRPF31, ACAD8, SIGLEC7, DKK3, PDCD4, POLM, TRBV16, TRBV7-9, TRBC1, TRAV29DV5, TRAJ60, TRAC, REM1, SETD2, CD274, A1CF, GEMIN4, F11R, MARCHF2, TLR7,
SCLY, GINS2, BRWD1, TLR9, TREM1, KRT20, MARCHF1, MEG3, SAGE1, DEFB103B, AICDA, ACE2, HRH4, IGAN1, SRR, DEPTOR, BCL11B, GGCT, TIPE2, RIOX1, SHCBP1, TREML2, SCD5, PANK2, TRPM3,
RPF1, PDCD1LG2, CD276, SLC38A1, TXNDC5, FCRL5, ROPN1L, KREMEN1, MINDY4, CARD11, ORAI1, UBASH3B, OTULIN, CREB3L1, DNER, IL17F, FCRL3, CYCSP25, TIPE1, SLCO6A1, DEFB104A, RSS, OR2AG1, CDAN1, BTLA,
LINC00311, PLD6, ASPM, COPD, MUC19, ARMH1, DEMA1, CYP26C1, H3P44, LINC01193, BMP8A, GSTK1, MIR10B, MIR132, MIR17, MIR182, MIR205, MIR22, MIR222, MIR23A, MIR27A, MIR29B1, MIR301A, MIR31, MIR9-3,
MIR96, DEFB103A, WG, DEFB104B, MIR495, MIR499A, MIR625, ANKDD1B, SFTPA2, DEFB4B, MIR4284, RPL17-C18orf32, MIR7114, LOC107987479, LINC02605, H3P13, H3P28

Disease: Ankylosing spondylitis
UMLS: C0038013
